# abnormal response to transplant

Organism: Mus musculus
Source: Mouse Genome Informatics, Mammalian Phenotype annotations of single-gene genotypes

anomaly in the body's reaction to the grafting of organs, tissues, or cells taken from the same individual for another area of the body or from another individual

Genes whose perturbation gives this phenotype (29):
- Ins2 (insulin II): Ins2<Akita>/Ins2<+> PMID:11981430
- Prkdc (protein kinase, DNA activated, catalytic polypeptide): Prkdc<scid>/Prkdc<scid> PMID:7995938; Prkdc<scid>/Prkdc<scid> PMID:15879151; Prkdc<scid>/Prkdc<scid> PMID:15308121
- Gimap5 (GTPase, IMAP family member 5): Gimap5<tm1Wlr>/Gimap5<tm1Wlr> PMID:18796632; Gimap5<m1Btlr>/Gimap5<m1Btlr> PMID:20190135
- Prkcd (protein kinase C, delta): Prkcd<tm1Qxu>/Prkcd<tm1Qxu> PMID:11714742
- Kitl (kit ligand): Kitl<Sl>/Kitl<Sl-d> PMID:367470
- Greb1 (gene regulated by estrogen in breast cancer protein): Greb1<em1Rkom>/Greb1<em1Rkom> PMID:38431630
- Tnf (tumor necrosis factor): Tnf<tm2Gkl>/Tnf<+> PMID:12486099
- Mir301 (microRNA 301): Mir301<tm1Yoli>/Mir301<tm1Yoli> PMID:27462406
- Cd40 (CD40 antigen): Cd40<tm1Arah>/Cd40<tm1Arah> PMID:11418692
- Ggta1 (glycoprotein galactosyltransferase alpha 1, 3): Ggta1<tm1Jbl>/Ggta1<tm1Jbl> PMID:15161001
- Il2rb (interleukin 2 receptor, beta chain): Il2rb<tm1Mak>/Il2rb<tm1Mak> PMID:12196288
- Rag2 (recombination activating gene 2): Rag2<tm1Fwa>/Rag2<tm1Fwa> PMID:17081782
- Zbtb7a (zinc finger and BTB domain containing 7a): Zbtb7a<tm1Ppp>/Zbtb7a<tm1Ppp> PMID:17495164
- Cytip (cytohesin 1 interacting protein): Cytip<tm1Wtw>/Cytip<tm1Wtw> PMID:16914744
- Il13 (interleukin 13): Il13<tm2Anjm>/Il13<tm2Anjm> PMID:16816360
- Cd8a (CD8 subunit alpha): Cd8a<tm1Mak>/Cd8a<tm1Mak> PMID:14525595
- Cd276 (CD276 antigen): Cd276<tm1Wwh>/Cd276<tm1Wwh> PMID:15682454
- Tcf12 (transcription factor 12): Tcf12<tm2Zhu>/Tcf12<tm2Zhu> PMID:10958665
- Cd28 (CD28 antigen): Cd28<tm1Mak>/Cd28<tm1Mak> PMID:10795741
- Ifng (interferon gamma): Ifng<tm1Ts>/Ifng<tm1Ts> PMID:9239401
- Tcra (T cell receptor alpha chain): Tcra<tm1Mom>/Tcra<tm1Mom> PMID:14525595
- Il2 (interleukin 2): Il2<tm1Hor>/Il2<tm1Hor> PMID:12196288
- Kit (Kit proto-oncogene receptor tyrosine kinase): Kit<W>/Kit<W-v> PMID:367470
- Tlr5 (toll-like receptor 5): Tlr5<tm1Flv>/Tlr5<tm1Flv> PMID:16891416
- H2-Ab1 (histocompatibility 2, class II antigen A, beta 1): H2-Ab1<b-tm1Gru>/H2-Ab1<b-tm1Gru> PMID:14525595
- Cx3cr1 (C-X3-C motif chemokine receptor 1): Cx3cr1<tm1Ifc>/Cx3cr1<tm1Ifc> PMID:11544273
- Fgf7 (fibroblast growth factor 7): Fgf7<tm1Efu>/Fgf7<tm1Efu> PMID:16304055
- Cd200r1 (CD200 receptor 1): Cd200r1<tm1.1Rmgo>/Cd200r1<tm1.1Rmgo> PMID:17667818
- Pdcd1 (programmed cell death 1): Pdcd1<tm1Hon>/Pdcd1<tm1Hon> PMID:16237069

Further genes annotated to more specific terms (30):
Btla Cacnb4 Ccl17 Ccl21a Ccr1 Ccr4 Ccr5 Cxcr3 Fgl2 Flt3l Foxn1 Ifngr1 Il10 Inpp5d Lilrb4a Lrba Map3k14 Map7 Mertk Nfatc1 Nos2 Pirb Sash3 Sucnr1 Tnfrsf13c
Tnfrsf14 Tnfrsf8 Tnfsf13b Tnfsf14 Tnfsf8

Identifier: MP:0005671
Synonyms: abnormal response to cell transplant; abnormal response to organ graft; abnormal response to tissue graft
Parent terms: is a abnormal immune system physiology
Child terms with annotated genes: increased length of allograft survival (22); decreased length of allograft survival (5); increased susceptibility to graft versus host disease (2); decreased susceptibility to graft versus host disease (6)
